Organism: Homo sapiens
Source: Harmonizome dataset GO Biological Process Annotations 2025
Set type: biological process
Association: gene-biological process associations from curated gene annotations
Measurement: association by literature curation

Genes (18):
ADGRB2, AKAP5, CALM1, CALM2, CALM3, LACRT, NFAM1, NFAT5, NFATC1, NFATC2, NFATC3, NFATC4, ORAI1, PPP3CA, PPP3CB, PPP3CC, PPP3R1, PPP3R2

Set: calcineurin-mediated signaling
Link: http://amigo.geneontology.org/amigo/term/GO:0097720
